MP_ABNORMAL_GAMMA_DELTA_T_CELL_MORPHOLOGY
Mus musculus, MSigDB 2026.2.Mm, Mammalian Phenotype Ontology

any structural anomaly of an immature or mature T cell expressing an gamma-delta T cell receptor complex

Exact source: MP:0008343

Members (77):
Ptcra, Ptprc, Il7r, Itk, Camsap3, Rag2, Card11, Prkdc, Duoxa2, Il1rl2, Mkrn2, Cd247, Trgc1, Gmds, Skint2, Fas, Il15, Ccr10, Relb, Rnf168, Ccr9, Gpr18, H2-Q10, Abcb1a, Dntt,
Il15ra, Lat, Arhgef1, Btnl2, Nlk, Cxcr2, Id3, Il17ra, Tnf, Cgrrf1, Il21, Il2rg, Nckap1l, Tnfsf14, Rag1, Gata3, Traf3ip3, Cyrib, Prkab1, Lck, Sik3, B2m, Il17f, Sox13, Ttc7,
Hbs1l, Ikzf1, Il23a, Rwdd1, Clpp, Il17a, Ccl25, Xpnpep1, Dph6, Bcl11a, Sit1, Il2, Lta, Cog6, Nfkb2, Btnl6, Fyn, Pole3, Rhoh, Bach2, Card14, Ltbr, Trappc9, Zdhhc2, 1700016L21Rik,
Btnl1, Jag2
